intestinal volvulus
Mus musculus, Alliance of Genome Resources disease annotations

An intestinal obstruction characterized by abnormal rotation of the intestines.

Identifier: DOID:8445
Synonyms: familial intestinal malrotation; intestine volvulus; twist of intestine, bowel, or colon; volvulus; volvulus of midgut
Parent terms: is a intestinal obstruction; is a Torsion Abnormality; is a Digestive System Abnormalities
Evidence codes: IEA electronic annotation

Associated genes (1):
- Fgfr2 (fibroblast growth factor receptor 2): implicated via orthology, IEA based on FGFR2 (Hsa)
